Organism: Homo sapiens
Source: DSigDB
Evidence: ChEMBL activity

Targets (1):
- CYP2D6 (cytochrome P450 family 2 subfamily D member 6 (gene/pseudogene)): AC50 5011.87 nM; Potency 5011.9 nM

Compound: LIDOFLAZINE
